UCHL1
Homo sapiens, miEAA, NPInter mature

microRNAs (69):
- hsa-miR-518f-3p
- hsa-miR-561-3p
- hsa-miR-515-3p
- hsa-miR-200a-3p
- hsa-miR-889-3p
- hsa-miR-33b-3p
- hsa-miR-922
- hsa-miR-34a-3p
- hsa-miR-661
- hsa-miR-518b
- hsa-miR-1197
- hsa-miR-600
- hsa-miR-412-3p
- hsa-miR-3175
- hsa-miR-519e-3p
- hsa-miR-218-1-3p
- hsa-miR-550a-5p
- hsa-miR-4271
- hsa-miR-545-3p
- hsa-miR-497-3p
- hsa-miR-125b-2-3p
- hsa-miR-562
- hsa-miR-1324
- hsa-miR-653-5p
- hsa-miR-300
- hsa-miR-548p
- hsa-miR-374a-3p
- hsa-miR-193b-3p
- hsa-miR-145-3p
- hsa-miR-29b-2-5p
- hsa-miR-518c-3p
- hsa-miR-3138
- hsa-miR-1278
- hsa-miR-518a-3p
- hsa-miR-526b-3p
- hsa-miR-4288
- hsa-miR-518d-3p
- hsa-miR-611
- hsa-miR-1276
- hsa-miR-632
- hsa-miR-644a
- hsa-miR-2114-3p
- hsa-miR-1304-5p
- hsa-miR-761
- hsa-miR-3131
- hsa-miR-1224-3p
- hsa-miR-513b-5p
- hsa-miR-127-3p
- hsa-miR-214-3p
- hsa-miR-512-3p
- hsa-miR-381-3p
- hsa-miR-4274
- hsa-miR-589-3p
- hsa-miR-3140-3p
- hsa-miR-519d-3p
- hsa-miR-3150a-3p
- hsa-miR-9-3p
- hsa-miR-217-5p
- hsa-miR-188-3p
- hsa-miR-877-3p
- hsa-miR-641
- hsa-miR-532-3p
- hsa-miR-4291
- hsa-miR-335-3p
- hsa-miR-29b-1-5p
- hsa-miR-936
- hsa-miR-187-3p
- hsa-miR-200b-3p
- hsa-miR-151a-3p
